Organism: Schizosaccharomyces pombe
Source: Gene Ontology annotations
Aspect: molecular function
Evidence codes: IDA direct assay; ISS sequence or structural similarity

Genes annotated directly (2):
- bsu1 (vitatmin B6 import carrier Bsu1): enables, IDA PMID:15701794
- SPOM_SPCC576.17C: enables, ISS

GO term: pyridoxamine transmembrane transporter activity
Enables the transfer of pyridoxamine from one side of a membrane to the other. Pyridoxamine, 4-(aminomethyl)-5-(hydroxymethyl)-2-methylpyridin-3-ol, is one of the vitamin B6 compounds. Pyridoxal, pyridoxamine and pyridoxine are collectively known as vitamin B6, and are efficiently converted to the biologically active form of vitamin B6, pyridoxal phosphate.
Identifier: GO:0031927
Parent terms: is a transmembrane transporter activity
